Organism: Homo sapiens
Source: Enrichr library PFOCR Pathways 2023
Set type: genes read from a pathway figure of a published paper
Resource: https://pfocr.wikipathways.org/

Genes (14):
- AADAT (aminoadipate aminotransferase)
- BID (BH3 interacting domain death agonist)
- COX11 (cytochrome c oxidase copper chaperone COX11)
- DERA (deoxyribose-phosphate aldolase)
- DLD (dihydrolipoamide dehydrogenase)
- HP (haptoglobin)
- MET (MET proto-oncogene, receptor tyrosine kinase)
- NIFK (nucleolar protein interacting with the FHA domain of MKI67)
- PDC (phosducin)
- SDHA (succinate dehydrogenase complex flavoprotein subunit A)
- SDHB (succinate dehydrogenase complex iron sulfur subunit B)
- SDHC (succinate dehydrogenase complex subunit C)
- SDHD (succinate dehydrogenase complex subunit D)
- SOX2 (SRY-box transcription factor 2)

Gene set: PMC6217971 F3
Study: PMC6217971
